Organism: Macaca mulatta
Source: Gene Ontology annotations
Aspect: biological process
Evidence codes: IEA electronic annotation

Genes annotated directly (1):
- INSIG1 (insulin induced gene 1): involved in, IEA

GO term: negative regulation of cargo loading into COPII-coated vesicle
Any process that stops, prevents or reduces the frequency, rate or extent of cargo loading into a COPII-coated vesicle.
Identifier: GO:1901303
Synonyms: down regulation of cargo loading into COPII vesicle; down regulation of cargo loading into COPII-coated vesicle; down regulation of cargo selection into COPII-coated vesicle; down-regulation of cargo loading into COPII vesicle; down-regulation of cargo loading into COPII-coated vesicle; down-regulation of cargo selection into COPII-coated vesicle
Parent terms: is a negative regulation of intracellular transport; is a regulation of cargo loading into COPII-coated vesicle
Regulates: negatively regulates COPII-coated vesicle cargo loading
